GO term: quinolinate biosynthetic process
Species: Aspergillus nidulans FGSC A4
Database: Gene Ontology annotations
Description: The chemical reactions and pathways resulting in the formation of quinolinate, the anion of quinolinic acid, also known as 2,3-pyridinedicarboxylic acid.
Identifier: GO:0019805
Synonyms: quinolinate anabolism; quinolinate biosynthesis; quinolinate formation; quinolinate synthesis
Parent terms: is a dicarboxylic acid biosynthetic process; is a quinolinate metabolic process; is a pyridine-containing compound biosynthetic process
Aspect: biological process
Evidence codes: IBA biological aspect of ancestor; IEA electronic annotation

Genes annotated directly (4):
- BNA1: involved in, IBA; IEA
- bna5-2: involved in, IEA
- bna5-1 (kynureninase): involved in, IEA
- bna4 (kynurenine 3-monooxygenase): involved in, IEA
